Compound: TbetaR-I Inhibitor
Species: Homo sapiens
Database: DSigDB
Evidence: ChEMBL activity

Targets (4):
- CSNK1D (casein kinase 1 delta)
- CSNK1E (casein kinase 1 epsilon)
- GAK (cyclin G associated kinase)
- TGFBR1 (transforming growth factor beta receptor 1)
